ALDH9A1
Homo sapiens, Harmonizome dataset Pathway Commons Protein-Protein Interactions

aldehyde dehydrogenase 9 family, member A1. This protein belongs to the aldehyde dehydrogenase family of proteins. It has a high activity for oxidation of gamma-aminobutyraldehyde and other amino aldehydes. The enzyme catalyzes the dehydrogenation of gamma-aminobutyraldehyde to gamma-aminobutyric acid (GABA). This isozyme is a tetramer of identical 54-kD subunits. [provided by RefSeq, Jul 2008] (NCBI Entrez Gene Database, 223)

Link: http://www.ncbi.nlm.nih.gov/gene/223
Set type: interacting protein
Association: protein-protein associations from low-throughput or high-throughput protein-protein interaction data
Measurement: association by data aggregation

Genes (526):
ACADM, ACAT2, ACOT7, ACOX1, ACTA2, ACTB, ACTBL2, ACTN1, ADSL, AGL, AGO1, AGO2, AHCY, AHNAK, AIFM1, ALB, ALDH2, ALDH3A2, ALDH7A1, ALDOC, ALYREF, AMBRA1, AMPD1, ANK2, ANKFY1,
ANXA1, ANXA2, ANXA4, ANXA7, APOBEC3B, ARF1, ASNS, ATG3, ATG4B, ATG7, ATP5F1A, ATP5F1B, ATP5F1C, ATP5MG, ATP5PO, BCCIP, BCKDHA, BRCA1, BRIX1, BUB3, C18orf32, C1QBP, CAD, CALML5, CALR,
CAND1, CANX, CAPZB, CARM1, CAT, CBR1, CBR3, CCT2, CCT3, CCT4, CCT8, CDC5L, CDK4, CFL1, CIAPIN1, CIRBP, CLIC1, CLTC, CLTCL1, CNKSR2, COPA, COXFA4, CPSF6, CRKL, CSTB,
CTPS1, CTSA, CTSD, CUL3, CUL4B, CYP2C8, CYP4Z2P, DAZAP1, DCAF1, DCAF11, DCAF17, DCAF5, DCD, DDA1, DDB1, DDB2, DDOST, DDX1, DDX17, DDX21, DDX3X, DDX5, DGAT2L7P, DHX15, DHX30,
DHX9, DLAT, DLD, DMWD, DNAJB1, DNAJC10, DOK1, DSC2, DSG1, DSP, DUT, ECH1, ECHS1, EEF1A1, EEF1A2, EEF1B2, EEF1G, EEF2, EFTUD2, EIF2AK4, EIF4A1, EIF5A, EIF5A2, ELAVL1, ENO1,
ENO2, EPDR1, EPPK1, ERP44, ESD, ETFA, EWSR1, EXOSC9, EZR, F7, FAM91A1, FARSB, FASN, FBXO3, FKBP4, FLCN, FLG2, FLNA, FLNB, FNIP1, FTSJ3, FUS, G3BP1, GABARAP, GABARAPL1,
GABARAPL2, GAPDH, GART, GDI1, GFAP, GLDC, GMPS, GPC6, GRWD1, GSN, GSTP1, GTF2I, GYG1, GYS1, H1-10, H1-2, H2AC4, H2BC13, H2BC21, H4C6, HACD3, HADHA, HADHB, HLA-B, HNRNPA1,
HNRNPA2B1, HNRNPA3, HNRNPAB, HNRNPC, HNRNPD, HNRNPDL, HNRNPF, HNRNPH1, HNRNPH2, HNRNPH3, HNRNPK, HNRNPL, HNRNPM, HNRNPR, HNRNPU, HNRNPUL1, HPRT1, HSD17B10, HSD17B4, HSP90AA1, HSP90AA2P, HSP90AB1, HSP90B1, HSPA1B, HSPA1L,
HSPA4, HSPA5, HSPA6, HSPA7, HSPA8, HSPA9, HSPB1, HSPD1, HSPE1, HSPH1, IDH3A, IGF2BP1, IGF2BP3, IGHG2, IGHM, IGKV1-5, ILF2, ILF3, IMPDH2, IPO5, IQGAP1, JUP, KARS1, KBTBD6, KEAP1,
KHSRP, KIF11, KRT1, KRT10, KRT13, KRT14, KRT16, KRT17, KRT2, KRT24, KRT3, KRT4, KRT5, KRT6A, KRT6B, KRT6C, KRT75, KRT76, KRT77, KRT82, KRT9, KYAT3, LAP3, LARS1, LDHA,
LETM2, LGALS3BP, LGALS7B, LGMN, LMNA, LRRC47, LSM2, LTA4H, LYAR, MATR3, MCM2, MCM3, MCM5, MCM6, MDH2, MIF, MOV10, MTHFD1, MYBBP1A, MYH9, MYL6, MYL6B, NACA, NAMPT, NANS,
NAP1L1, NBR1, NCOA7, NDUFS1, NEDD4, NEK9, NIF3L1, NIPSNAP1, NIPSNAP2, NME1, NPM1, NRBF2, NSMAF, NUCLEOLIN, NUDT1, NUDT21, NUP210, NUP214, NUP88, NXF1, PA2G4, PABPC1, PABPC4, PABPN1, PAICS,
PCBD1, PCBP1, PCBP2, PDIA3, PDIA6, PFN1, PFN2, PGAM2, PGD, PGK1, PHB1, PHGDH, PHLPP1, PHLPP2, PIP, PJA2, PKM, PKP1, PLEC, PLOD1, PLOD3, PLS3, POF1B, POLR2A, PPIA,
PPP1R9B, PPP2CA, PPP2R1A, PPP2R1B, PPP2R2B, PPP6R3, PRDX1, PRDX2, PRDX3, PRDX4, PRDX6, PRKAA1, PRKCI, PRKDC, PRMT1, PRMT5, PRPF19, PRPF38B, PRPF39, PRPH, PRRC2C, PSMA6, PSMB1, PSMB2, PSMB5,
PSMC3, PTBP1, PWP1, QPCT, RAB15, RAB1A, RAB33B, RAB39A, RAB7A, RAD51AP1, RANBP6, RBBP4, RBBP6, RBM14, RBM34, RBM39, RBMXL2, RCBTB1, RCC2, RCN2, RDX, RNH1, RO60, RPL10A, RPL10L,
RPL11, RPL12, RPL13, RPL13A, RPL14, RPL15, RPL18, RPL19, RPL21, RPL22, RPL23A, RPL24, RPL27, RPL3, RPL30, RPL31, RPL36, RPL4, RPL5, RPL6, RPL7A, RPL8, RPLP0, RPLP1, RPLP2,
RPN1, RPS10, RPS13, RPS14, RPS16, RPS17, RPS18, RPS19, RPS2, RPS20, RPS23, RPS24, RPS3, RPS4X, RPS5, RPS6, RPS7, RPS8, RPS9, RPTN, RSL1D1, RTCB, RUVBL2, S100A11, S100A16,
S100A8, S100A9, SAMHD1, SDHA, SDHB, SEC23A, SEC24A, SEC24B, SEC24C, SEPTIN9, SERBP1, SERPINB13, SERPINB2, SERPINB3, SERPINB4, SET, SF3B3, SFN, SFPQ, SHMT2, SLC25A3, SLC25A5, SNRNP200, SNRNP70, SNRPB,
SNRPC, SNRPD1, SNRPD2, SNRPD3, SNRPE, SNRPG, SPTAN1, SPTBN1, SQSTM1, SRM, SRP14, SRRT, SRSF1, SRSF3, SRSF5, SRSF7, SSB, SSBP1, SSR4, STBD1, SUPT16H, SYNCRIP, TAF15, TAGLN2, TARS1,
TBC1D2B, TBK1, TCP1, TENM3, TEX10, TF, TFG, TGM1, TIA1, TIAL1, TIMM50, TMED10, TMEM160, TNFAIP3, TNIP3, TNRC6B, TOP1, TRA2A, TRAP1, TRIM21, TUBA1C, TUBA4A, TUBB, TUBB1, TUBB4B,
TXN, U2AF2, U2SURP, UBA52, UBC, USP12, USP46, VDAC2, VIM, VTN, WARS1, WBP2, WDR11, WDR20, WDR45B, WDR48, WDR77, WDTC1, XRCC6, XRN2, YAE1, YTHDC2, YWHAB, YWHAE, YWHAH,
YWHAZ
